HOXA10 (homeobox A10)
Homo sapiens, ChEA3 tissue library, adipose

Content: genes co-expressed with the factor in samples of this tissue

Co-expressed genes (300):
ATP6V0E2, ZNF541, PGCKA1, QDPR, CKS1B, TMEM254, MAP2K1, TMEM139, NINJ2, CALB2, ACAT1, RP1-302G2.5, BTBD6, MED4, MSRB2, MKKS, HCAR2, POLR3GL, ADIRF, FAM120AOS, TMEM220, SLC35G2, MARCHF2, RMDN3, ST3GAL3,
BCL7B, ALDOC, NIPSNAP2, MMP24OS, MARK2P9, PRKRA, AC090958.5, KLF14, GTF3A, LSM3, PPP1R1A, DOK1, FAH, ACOT4, GPN3, RAB9A, RBP4, HOXC9, PLAAT3, KCNE5, INPP5K, NT5DC1, UBE2L3, ARL2BP, HIBADH,
GLYAT, AMZ2, METTL5, ST6GALNAC6, COX7A1, PSMA2, CYSTM1, CRYAB, SNX3, PPA1, PYGL, AIFM2, ACAA1, CCDC28A, DCTN6, CCDC107, TUBA8, MAL2, RHOXF1, AAMDC, APIP, RARRES2, RWDD1, STRADB, S100B,
GPR146, TMEM230, SNAPIN, COPRS, PLPP1, ZNF32, AKTIP, HEPN1, PRDX3, CTA-242H14.1, ANXA7, GYPC, VEGFB, SKIC8, POLR2K, NKAPL, IDH3A, HINT2, LGALS3, FAM241B, AKIRIN2, ATP23, AK2, SBDS, PSMF1,
PPCS, ADRA2A, ECHS1, NUDT7, FBXW4, GABARAP, HCAR3, SUCLG1, PVALEF, TK2, ORMDL3, CYP3A4, FN3KRP, SMDT1, SVBP, CEBPA, TRDC, CDKN2C, FAM228A, COMMD7, C2orf76, HSPA12A, ZBED11, TSPAN15, UNC119,
LYRM9, MED11, TUSC2, DGAT1, SNN, ARL6IP4, OXCT1, STUB1, RANGRF, TMEM14B, SURF1, HSPB2, MYOC, RAB1B, PHYH, ATP5PF, SAA1, MOCS2, SOD1, WWOX, SSC4D, ZFAND2A, LRRC75A, CHPT1, NMNAT3,
TMEM256, DMTN, IFNGR2, TMA7, TMEM128, SOWAHA, C1GALT1C1L, SLC66A3, RAB40B, DHRS12, MYEOV, CBY1, CIBAR1, SAA2-SAA4, RNASE4, TMEM37, MGST2, NXNL1, PINK1, PNMA8B, AVP, PSMG2, SELENOW, GPX4, MYO1H,
GRTP1, ACBD4, HMCES, UFC1, TATDN1, TMEM218, COMMD6, PAIP2, ABHD14B, ZCRB1, RP11-178C3.1, RP11-54D18.2, MRPS18C, MT-ND3, RPIA, EHHADH, RAB6B, ACOT6, HOXC12, RBFA, CPNE2, BOK, WNT11, NFU1, HDHD2,
C10orf143, HOXB2, SLC29A1, GNG11, NRN1, ATP5PO, ITM2A, NDRG2, TIMM9, CYMP, STEAP1, GSTK1, RNF130, ZFAND6, PSMD7, POLR2E, PYROXD2, CIB2, ATP8A2P1, LAMTOR5, BLVRA, ATP5MG, ZNF22, ALAD, ACYP2,
COX4I1, OCIAD1, PJA1, NDUFA8, ATP8B4, SUB1, HOXA9, CACYBP, DIPK1B, ACSM5, TTC36, GFER, RFTN1, ACOX2, COBL, RRAGC, NDUFB4, PARL, GCSH, CLYBL, RP11-903H12.5, AIG1, GYS2, ATP6V1F, CDKN1C,
SYNGR2, TMEM14C, RP11-388K12.3, SMIM26, TLE2, CTNNBIP1, ECRG4, USF2, AC145212.1, COX4I2, GPX1, TMEM205, PPP1R1B, CISD3, CHMP4A, BHMT2, MRPL22, FUNDC2, BLCAP, ZMYND12, C1orf115, S100A1, GATA3, EMC9, CHCHD4,
MAOB, AVPI1, CBR3, DDAH2, IQSEC3, RNF14, IMMP1L, BCAP31, AKR1C2, LINC02881, CDK3, PCED1B, HOXB3, LMX1A, NMB, RGCC, MRPL24, PCTP, SNCG, FAM50B, PPP6C, RP11-108M9.5, CMTM8, NIPSNAP3A, PAIP1
